Estradiol
Homo sapiens, Harmonizome dataset DrugBank Drug Targets

A 3-hydroxy steroid that is estra-1,3,5(10)-triene substituted by hydroxy groups at positions 3 and 17. (Chemical Entities of Biological Interest Ontology, CHEBI_23965)

Link: http://www.drugbank.ca/drugs/DB00783
Set type: drug
Association: protein-drug associations by manual literature curation
Measurement: association by literature curation

Genes (26):
SHBG, NR1I2, SLC22A2, CYP1A1, CYP1B1, ESR1, SLC22A3, CYP3A7, ABCC10, ESR2, ALB, SLCO1C1, SLC22A8, SLCO1B3, SLCO4A1, SLC22A11, SLCO2B1, FABP2, UGT1A1, CYP2C8, SLCO1B1, SLCO1A2, CYP3A5, SLC22A1, CYP2C19,
ABCG2
